Organism: Homo sapiens
Source: Enrichr library Rare Diseases AutoRIF ARCHS4 Predictions
Set type: genes associated with a disease
Resource: https://amp.pharm.mssm.edu/geneshot/

Genes (200):
AARS1, ABL1, ALDOC, ANKRD52, ANLN, AP2B1, AP3D1, APP, ARFGEF2, ARHGAP35, ASAP1, ASNS, ATAD3A, ATL2, ATN1, ATP2A2, ATP2B2, B4GALT2, BLTP2, CA8, CAD, CALB1, CALR, CAMSAP2, CANX,
CARM1, CCDC47, CDC42BPB, CDK16, CHD4, CIT, CKAP5, CLTC, CLUH, CNOT1, CNTNAP1, CTIF, CTPS1, DCTN1, DDB1, DDX11, DDX23, DHX37, DNAJC6, DYNC1H1, ECPAS, EEF2, EIF3B, EIF3C, EIF4G1,
EIF4H, EIF5A, EMC1, ETF1, FAM168B, FKBP10, FLNA, FLNB, FSCN1, GABRA1, GABRB2, GABRG2, GALNT2, GANAB, GARS1, GCN1, GNB1, GNG13, GNL1, GPR107, GRID2, GTF3C1, HCFC1, HDGF, HDLBP,
HEATR1, HERC2, HNRNPL, HNRNPU, HS6ST3, HSPA9, HTR5A, HTT, HUWE1, HYOU1, IARS1, ICE1, ICMT, ILF3, INCENP, IPO5, IPO7, IQGAP3, KCNAB1, KCNIP4, KCNMA1, KDM5C, KHSRP, KIAA1549L, KIFC1,
KIRREL1, KLC2, KPNB1, LARP1, LMNB1, LMNB2, LONP1, LRPPRC, LRRC59, MAP4, MARS1, MEGF8, MLEC, MPRIP, MTCL1, MTCL2, MTOR, MYBBP1A, NACC1, NCAPD2, NCAPG2, NFE2L1, NOC2L, NOL3, NOMO1,
NPTX1, NSD1, NSD2, NSUN2, NUP205, NUP98, PCP2, PCP4, PES1, PFKP, PIP5K1A, PKM, PKP4, PLPPR4, POLR1A, PPP5C, PRKCG, PRKDC, PRPF19, PRPF8, PRRC2A, PRRC2B, PSMD3, PTBP1, PTPN11,
PVALB, PYCR1, RAB11FIP5, RAD23B, RANBP2, RANGAP1, RPTOR, SACS, SAMD4A, SCRN1, SEC61A1, SENP3, SF3B3, SLC1A2, SLC7A1, SMG5, SND1, SNX25, SPOCK1, SPTAN1, SPTBN1, SPTBN2, SSRP1, STIP1, SUPT6H,
TAOK2, TARS1, TEAD1, TMOD2, TNPO2, TOMM70, TRIM28, TRPC3, TRRAP, TSSK5P, U2AF2, UBE2E1, UBE3C, UBQLN1, UBR4, URB1, USP5, VARS1, VCP, XPOT, YBX1, YWHAG, YWHAH, ZC3H7B, ZFYVE9

Set: Nystagmus 2 congenital autosomal dominant
